Organism: Homo sapiens
Source: Probes & Drugs

Targets (4):
- GAA (alpha glucosidase): biochemical pActivity 5.15
- SMN1 (survival of motor neuron 1, telomeric): biochemical pActivity 4.8
- TGR: biochemical pActivity 4.3
- TP53 (tumor protein p53): biochemical pActivity 5.45

Compound: PD243493
